Phenotype: noradrenergic neuron
Species: Danio rerio
Database: ZFIN single-gene phenotypes, by affected structure or process
Description: A neuron that releases norephinephrine  (noradrenaline) as a neurotransmitter.
Identifier: ZFA:0005873
Parent terms: is a norepinephrine secreting cell; is a neuron
Aspect: zebrafish anatomy

Genes whose perturbation gives this phenotype (4):
- gba1 (glucosylceramidase beta 1): (decreased amount) gba1<nii2/nii2> ZDB-PUB-210527-2
- hrh3 (histamine receptor H3): (calcium ion transport into cytosol decreased occurrence) hrh3<uol1/uol1>; jf4Tg ZDB-PUB-200804-2
- atp13a2 (ATPase cation transporting 13A2): (decreased amount) atp13a2<nii1/nii1> ZDB-PUB-200613-9
- dnase2 (deoxyribonuclease 2, lysosomal): (decreased amount) dnase2<nii3/nii3> ZDB-PUB-210527-2
